positive regulation of T-helper 17 cell differentiation
Mus musculus, Gene Ontology annotations

Any process that activates or increases the frequency, rate or extent of T-helper 17 cell differentiation.

Identifier: GO:2000321
Parent terms: is a positive regulation of immune effector process; is a positive regulation of T-helper cell differentiation; is a positive regulation of T-helper 17 type immune response; is a regulation of T-helper 17 cell differentiation
Regulates: positively regulates T-helper 17 cell differentiation
Child terms with annotated genes: positive regulation of T-helper 17 cell lineage commitment (5)
Aspect: biological process
Evidence codes: IDA direct assay; IMP mutant phenotype

Genes annotated directly (5):
- Malt1 (MALT1 paracaspase): involved in, IDA PMID:25282160
- Mir326 (microRNA 326): acts upstream of or within, IDA PMID:19838199; IMP PMID:19838199
- Nfkbid (nuclear factor of kappa light polypeptide gene enhancer in B cells inhibitor, delta): involved in, IMP PMID:25282160
- Nfkbiz (nuclear factor of kappa light polypeptide gene enhancer in B cells inhibitor, zeta): involved in, IMP PMID:25282160
- Nlrp3 (NLR family, pyrin domain containing 3): involved in, IMP PMID:26098997

Further genes annotated to more specific terms (5):
Brd2, Opa1, Brd4, Il23a, Ep300
